# Travoprost

Organism: Homo sapiens
Source: DSigDB
Evidence: text mining of abstracts

Genes named with it (1):
- BAK1 (BCL2 antagonist/killer 1): PMID 22167541, 21999224, 24919410, 22473057, 21750606, 21701528
